Set: Erectile Dysfunction
Species: Homo sapiens
Database: Harmonizome dataset CTD Gene-Disease Associations
Link: http://ctdbase.org/detail.go?type=disease&acc=MESH:D007172
Set type: disease
Association: gene-disease associations by manual literature curation
Measurement: association by literature curation

Genes (680):
EDNRA, VEGFA, SHBG, GRIN3A, BCL2, PRL, NOS3, BCL2L1, EDN1, VIP, FOS, TNF, CASP3, CYP3A4, SLC22A2, DRD2, CYP2D6, MAPK1, MAPK3, KCNH2, CAT, BAX, BDNF, ABCB1, NOS2,
NR3C1, RELA, TH, IL1B, CREB1, INS, IL6, NR1I2, AKT1, EGR1, CYP2C9, POMC, JUN, DRD1, REN, SOD1, GSTP1, LHB, SOD2, CDK5, HTR2C, GDPD3, MAPK14, MYC, DUSP1,
MAPK8, HMGCS1, CYP1A2, SLC6A4, HTR2A, GSK3B, CTNNB1, SLC22A1, CCL2, SLC6A3, CRH, NPPA, FAS, CASP8, NPY, PTGS2, HMOX1, AVP, SLC22A3, CASP9, NFKB1, AGT, PENK, HTR1A, SCD,
TP53, GFAP, TAGLN, NFKBIA, TGFB1, FOSB, DBH, ABCG2, IGF1, CAMK2A, NUPR1, IFNG, MMP9, APP, SERPINE1, CCND1, PHYH, CYP2C19, GAD1, CASP7, ADRB1, IL1A, FGF2, PARP1, ABCC4,
MAOA, TAC1, LDLR, INHBE, HOMER1, FSHB, EGFR, IL4, IGF1R, MAOB, CYP1A1, DRD3, MPO, ARC, SERPINA3, CALCA, IL10, LEP, GDNF, CXCL8, ESR1, HMGCR, CYP2E1, TFRC, GSK3A,
PDE5A, DDIT3, NTRK2, HPN, STAR, INHA, CYP3A5, CDK4, CCND3, COMT, GCLC, CAMK4, ICAM1, GAL, SLC2A3, CYP17A1, NGF, CYP2B6, CYP2C8, IL2, DEPP1, CFTR, JUNB, NR0B2, CYP11A1,
WIPI1, CDKN1B, APOE, CLU, CALR, FGF1, VCAM1, PPM1B, RELN, ADRA1B, GPX1, ALDH1A1, SREBF2, SLC22A5, ODC1, NFE2L1, CCL5, GSTM1, ACACA, VASP, NPPB, FABP1, NOS1, FASN, PCNA,
ASNS, ADORA2A, CXCL10, FSHR, MTOR, STAT3, PPP3CA, MSMO1, PPP1R15A, HIGD1A, FNDC4, CRP, OXT, NR1I3, MYL9, CDKN1A, GRIK2, E2F1, ATF3, G6PD, VEGFC, GAD2, S100A9, UGT1A1, ABCC2,
FASLG, MCL1, CEBPB, AR, KCNJ3, CPN1, MMP2, GRIA2, PKLR, KCNJ6, GABRA1, CYCS, PRKCB, CA2, ATP1B1, ASAH1, GPX2, ACO2, ADM, HIF1A, SLC22A4, DDC, NFE2L2, UBA52, CD151,
GH1, FADS2, PDE4B, PF4, ATF5, SC5D, ADCY5, KLF4, BHLHE40, MAPK9, ECI1, TNFRSF1A, GSTM2, EDNRB, PPARA, CMBL, GAPDH, FGFR1, CTSK, ETFB, IL12A, ABCC3, KLK3, PDIA3, CACNA1C,
GAST, ELK1, RAMP2, SHMT1, ADORA1, EGR2, FADS1, PLCB1, ABCC1, SREBF1, UCP1, CREBBP, EIF4E, CAPN2, TPD52L1, PLCG1, TMPO, GSR, ADIPOQ, PBX2, ATP1B2, PCCB, PPP1R1B, BACH1, DRD4,
PRKCD, CXCL1, PRKCE, TRIM28, STMN1, SNAP25, S100B, GUCY1B1, PAICS, EPO, CKAP2, TIMP1, NDUFS3, POR, NR3C2, ABHD17A, CYBB, RAC1, FGD4, BIRC5, CCNE1, MYH7, ACTA2, IGFBP3, GNAI2,
HSPD1, MAP2K2, EGF, UNG, CYP26A1, RPL32, CCNA2, HTRA1, ATP1A1, RRM2, IGFBP2, PRKCA, SRC, NUCLEOLIN, ACOX1, CDK2, MAP2K1, XRCC5, ACACB, RPL6, RTN4, HSPA5, BRCA1, CHGA, SYN2,
OAS1, ME1, ABCB11, CCN2, MMP1, EIF4EBP1, LSS, HRH1, ETFDH, TFAP2C, PTPRG, SULT1A1, SGK1, EGR3, ACADM, THRA, EIF2AK3, GJA1, MEF2C, HPCAL1, GRIN2B, SLC27A2, ACTA1, GCH1, SYT11,
PRRC2A, GSTM3, NDUFV2, CAMKK2, PPBP, PER1, PGR, CDK1, SLC22A8, CASP12, GNAS, NR4A2, CD4, HTR1B, SLC22A6, PPP2CB, DUSP8, PPIB, E2F3, FCGR2B, RGS4, CST3, PROC, HSD17B12, PCSK6,
CYP1B1, THRB, CYP2A6, SQSTM1, RELB, EFNB3, PRKCZ, HSP90AA1, AIFM1, GRIA1, SERINC3, GINS1, CES2, JUND, TNFRSF10B, RCCD1, CXCL2, HERPUD1, MAP3K1, CP, AP2B1, TNFSF10, LPL, ARPC4, HSPA9,
PGRMC1, AKT2, NBN, C1S, HSD11B1, ARG1, ADRA1A, IGFBP4, PPARG, SLC39A11, QPRT, CHRM4, SLCO2A1, EIF4A2, COX5A, PFKL, TNFSF11, RGS2, CASP6, ENPP1, PRKACA, GOT2, TIMP3, SIVA1, PTPRA,
HPCAL4, CEBPA, CSRP3, THBS1, PTK2, RHOA, GREB1, CALD1, UQCR11, FGFR3, GSTO1, MRO, SIRT1, MAP2K6, PDYN, SLC17A7, RGS8, KCNAB1, IDH3A, GRB10, SLC7A5, GAP43, HSD17B4, GCLM, BCL2L11,
SRD5A2, PLD1, CCKBR, ATP5F1B, RET, ACSL5, ABHD1, ALPP, NR5A1, DCLK1, EEF1G, TMEM97, SRD5A1, TPI1, COL1A1, ANGPTL4, DLG4, SLC17A6, TFDP1, ERCC4, IL12B, SHH, VLDLR, FN1, HTR7,
PTPRF, NPTX2, MAP3K4, SMTN, EPHA4, MALAT1, CYP11B2, ENC1, INSIG1, KCNJ5, GRK6, SLC39A8, CSNK2A1, LY6D, HSPA1B, HSD3B2, TSHB, BMAL1, STAT6, DUSP10, IL23A, MVP, SLC8A1, GSTZ1, HMGB2,
AKR7A3, CREM, SLC1A2, IL18, SLC9A3, CD81, BAD, CGA, ATF2, CDC6, TNFRSF1B, AREG, ALAS2, S1PR1, GRIA3, COX8A, RAI14, TJP3, HIBCH, PPP1R2, HGD, ACOT4, SNCA, ADCK2, ABCB7,
MMP13, HSPA1L, PARK7, NOX4, DNAJB9, TTR, VIM, XDH, CXCR4, EPHA1, DHCR7, CCND2, XBP1, ECHS1, PLAUR, UGT2B17, PGAM1, ENO3, GPLD1, ST3GAL6, KRAS, SLCO2B1, SP1, CEACAM1, BIK,
LEPR, INSR, AP1S1, NUDT4, HTR6, PHLDA1, FGF8, MYH11, COX6A1, ATP6V1B2, COX6B1, KCNA10, TTK, ID2, XIAP, CYB5A, INHBA, CYP19A1, HMGB1, MYH6, C3, SOS1, SYT13, PKNOX2, ACP6,
ALAS1, TF, NQO1, KCND2, SLC67A1, SLC6A2, SPP1, BMP4, RACGAP1, PPM1A, SERPINI1, CTSD, FOSL1, RPS6KB1, RBL2, SLC29A1, E2F8, ATP5F1E, ARHGEF7, UGP2, KPNA2, KIF23, PDK4, PRDX2, HPS1,
LOX, GATA4, ACP5, FGF7, SELL, COL18A1, ALDH2, RORC, RPL3, MMUT, CARTPT, RAPGEF4, CCS, FANCG, GADD45A, DSN1, NUP107, RPS6, EPCAM, EFNA1, CCR5, CPT2, PDGFRB, UGT1A4, F2,
HDAC5, MAP2K5, DDX17, AK3, DES, LIPC, GSTA4, FBP1, PCSK1N, MEP1B, RPS3A, PLD2, SOX11, EED, MAP2, SLC19A1, ASS1, BNIP3, ATP2A2, NR4A1, CCL3, TNFAIP3, UQCRC1, PTMS, HTRA2,
RAF1, STC2, CHRNA4, PLA2G2A, MMP7, ADRB2, API5, RCOR1, PKM, NEDD4, PDIA6, MT-CO2, HAO2, CCK, MME, CCNB1, ADRA2A, SLC22A7, ACAA2, CPT1B, HSD11B2, FGF10, KCNJ2, SUCLG1, CAD,
ABL1, SLC6A18, CLPTM1L, MIR186, CYBA
